phosphatidylserine exposure on blood platelet
Homo sapiens, Gene Ontology annotations

A phospholipid scrambling process that results in the appearance of phosphatidylserine on the surface of activated blood platelets, and triggers the clotting system.

Identifier: GO:0097045
Parent terms: is a plasma membrane phospholipid scrambling; is a positive regulation of blood coagulation
Aspect: biological process
Evidence codes: IMP mutant phenotype

Genes annotated directly (1):
- ANO6 (anoctamin 6): involved in, IMP PMID:21107324
